Organism: Mus musculus
Source: Gene Ontology annotations
Aspect: biological process
Evidence codes: IBA biological aspect of ancestor; IEA electronic annotation; ISO sequence orthology; ISS sequence or structural similarity

Genes annotated directly (4):
- Med1 (mediator complex subunit 1): involved in, ISS; IEA; ISO
- Psmc3ip (proteasome (prosome, macropain) 26S subunit, ATPase 3, interacting protein): involved in, ISO
- Thra: involved in, IBA
- Thrb: involved in, IBA

GO term: thyroid hormone receptor signaling pathway
A nuclear receptor-mediated signaling pathway initiated by a thyroid hormone  binding to an intracellular receptor of the nuclear receptor protein family, and ending with regulation of a downstream cellular process, e.g. transcription.
Identifier: GO:0002154
Synonyms: thyroid hormone mediated signalling pathway
Parent terms: is a hormone-mediated signaling pathway; is a nuclear receptor-mediated signaling pathway
